Organism: Mus musculus
Source: Gene Ontology annotations
Aspect: cellular component
Evidence codes: IBA biological aspect of ancestor; IEA electronic annotation; ISO sequence orthology; ISS sequence or structural similarity

Genes annotated directly (5):
- Cul3 (cullin 3): located in, ISS; IEA; ISO
- Klhl21 (kelch-like 21): located in, ISS; IEA; ISO
- Klhl22 (kelch-like 22): is active in, IBA | located in, ISS; IEA; ISO
- Tubg1 (tubulin, gamma 1): located in, ISS; IEA; ISO
- Tubgcp3 (tubulin, gamma complex component 3): located in, IEA; ISO

GO term: polar microtubule
Any of the spindle microtubules that come from each pole and overlap at the spindle midzone. This interdigitating structure consisting of antiparallel microtubules is responsible for pushing the poles of the spindle apart.
Identifier: GO:0005827
Synonyms: pole-to-pole microtubule
Parent terms: is a spindle microtubule; part of spindle pole
